ARID5B (AT-rich interaction domain 5B)
Homo sapiens, ChEA3 tissue library, circulatory

Content: genes co-expressed with the factor in samples of this tissue

Co-expressed genes (300):
NAALADL2, CARMIL1, CCDC170, CAB39, PXYLP1, CFAP68, LCTL, MACC1, TMEM41B, RSRC1, A1BG, ZNF773, DTD2, PCDHGA1, CMB9-22P13.1, DENND2C, GIPR, MEIS1, ZNF284, SYT14, FBXL17, BCDIN3D, SLC16A4, RP11-762H8.2, ZNF268,
C16orf54, MARVELD3, SLC25A45, GCNT3, RP11-231P20.2, ZNG1E, TMEM68, RP5-994D16.11, EFCAB11, CIART, PAQR8, CSNK1G3, RNF157, RIC8B, C6orf132, TRIM72, ANKRD42, CCT6B, DR1, SPATA17, RYR3, C5orf15, SCYL3, MINAR2, GSTO2,
RIC3, LILRA5, CELF4, RP11-503N18.5, CYP1A2, PPIL6, ST8SIA1, PER2, NABP1, RP11-484L7.1, ALG14, LPIN3, CNR2, CRPPA, AC000367.1, RP11-382D8.5, RP4-701O16.5, SRARP, CRIPT, TTYH1, FFAR2, STAC2, THRB, ZBTB8B, DRC9,
CNNM2, PAN3, KLHDC1, KLRK1, MIR9-1HG, ANK3, PCNX2, SLC30A4, MS4A10, ABHD1, CTB-159G17.3, LINC03042, SLC15A1, MSR1, C1orf167, BCL11A, CCNB3P1, FCRL2, PATJ, CFAP251, PCDHB1, GRIK2, AICDA, ZNF121, MEFV,
XRRA1, CADM1, CICP27, TTC22, CEP43, CLEC3A, RP5-1198O20.5, CPEB1, SENP7, C10orf67, CHST5, RP11-15G8.1, C1QTNF2, CYP3A5, ZNF835, SUMO4, PGBD4, RPL21P135, ZNF396, WDR31, KCNG4, GABRG3, RP11-34P1.1, SRGAP1, FNIP1,
GCNT4, TMC4, TMEM266, DCAF4L1, KLHL34, MTHFD2P1, SULT1A1, OLA1P2, CA6, RP11-111M22.2, CDHR4, ANKS1B, RIPPLY3, PLA2G4D, BROX, GEMIN6, LCMT2, EYA1, FAM186A, CACNA1A, FAM76A, BCL2L14, ADD2, KCNH6, PHACTR1,
ONECUT3, SLC30A7, B3GALT1, VDAC1P8, FUT2BP, TLR10, GPM6B, ETFBKMT, PLD5, DCLRE1C, BCORP1, ANKRD22, SLC3A1, TTPA, RNF138P2, RP11-710N8.3, NOS2P3, MTCO1P25, GAN, CDKL1, RP11-687F6.4, ZNF432, ZNF462, CA5A, MYO15A,
MOGAT3, ZSCAN4, PTGIR, PPM1K, BCKDHB, MRLN, UBTFL11, LIPH, PNPLA1, CTD-2521M24.4, PHACTR3, LDLRAD1, PPARG, ANKS4B, LLNLF-187D8.1, AC010287.1, AC005086.2, ZCCHC7, AC110926.4, AC136896.2, TPM4P1, SDCCAG8, CTSW, RP13-93L13.2, ADAM29,
CEACAM8, PLA2G2D, ARHGEF26, GOLM2, ZNF578, SEZ6, SLC36A2, MIX23, MARCHF6, MAP3K13, PCDHA9, FBXO48, STRN3, NUBPL, DPP6, EIF3EP2, POU2F3, KLK11, FGF8, RPL7P41, CNEP1R1, OSBPL6, NOVA1, ZNF688, COQ10B,
ARHGAP44, RND2, HOMER2, BACH2, SOCS2, CNDP1, RP11-629F19.1, ZNF385C, NMD3, TEDDM1, LUZP2, KB-1980E6.2, PTGES3L, AC091493.1, KLLN, PLEKHS1, AP1S3, VLDLR, TCF24, ZNF280B, AC003045.1, AC006133.3, AC012497.2, AC073987.2, BPY2,
BPY2B, BPY2C, CA5AP1, CTB-14A14.1, CTD-2526A2.6, DEFB128, DUSP21, GPM6BP3, GSTA6P, IGLVV-66, LRRC34P1, MARK2P12, MED15P4, MTCO2P25, MTND4LP10, MTND4P18, OR2AH1P, OR2T27, OR4A2P, OR4G4P, PIGPP4, RP1-32I10.11, RP1-37N7.6, RP11-113D6.9, RP11-159K7.1,
RP11-169E6.3, RP11-268P4.2, RP11-419C19.1, RP11-432M8.17, RP11-536P16.8, RP11-655G22.2, RP11-775E10.1, RP11-983G14.2, RP13-34L8.7, RPSAP34, TBC1D3P4, TP53TG3GP, TRIM60P15, TUBB4BP4, VN1R34P, WI2-88277B6.1, SCN2B, IQCN, OPRK1, GDNF, LIN52, BTN3A2, SYT12, OR9Q1, RP11-362F19.2
